TG(16:1(9Z)/16:1(9Z)/18:3(6Z,9Z,12Z))
Homo sapiens, Harmonizome dataset HMDB Metabolites of Enzymes

Link: http://www.hmdb.ca/metabolites/HMDB48597
Set type: metabolite
Association: protein-metabolite associations by manual literature curation
Measurement: association by literature curation

Genes (34):
- APOA1 (apolipoprotein A1)
- APOA4 (apolipoprotein A4)
- APOA5 (apolipoprotein A5)
- APOB (apolipoprotein B)
- APOC3 (apolipoprotein C3)
- APOE (apolipoprotein E)
- CD36 (CD36 molecule (CD36 blood group))
- CEL (carboxyl ester lipase)
- CES1 (carboxylesterase 1)
- CETP (cholesteryl ester transfer protein)
- CPT1A (carnitine palmitoyltransferase 1A)
- CPT1B (carnitine palmitoyltransferase 1B)
- CPT2 (carnitine palmitoyltransferase 2)
- DGAT1 (diacylglycerol O-acyltransferase 1)
- DGAT2 (diacylglycerol O-acyltransferase 2)
- LIPA (lipase A, lysosomal acid type)
- LIPC (lipase C, hepatic type)
- LIPE (lipase E, hormone sensitive type)
- LIPF (lipase F, gastric type)
- LIPG (lipase G, endothelial type)
- LPL (lipoprotein lipase)
- MGLL (monoglyceride lipase)
- MOGAT1 (monoacylglycerol O-acyltransferase 1)
- MOGAT2 (monoacylglycerol O-acyltransferase 2)
- MOGAT3 (monoacylglycerol O-acyltransferase 3)
- MTTP (microsomal triglyceride transfer protein)
- P4HB (prolyl 4-hydroxylase subunit beta)
- PLB1 (phospholipase B1)
- PNLIP (pancreatic lipase)
- PNLIPRP1 (pancreatic lipase related protein 1)
- PNLIPRP2 (pancreatic lipase related protein 2 (gene/pseudogene))
- PNPLA3 (patatin like domain 3, 1-acylglycerol-3-phosphate O-acyltransferase)
- PNPLA4 (patatin like domain 4, phospholipase and triacylglycerol lipase)
- SLC27A1 (solute carrier family 27 member 1)
